# NCI-H1838

Organism: Homo sapiens
Source: Harmonizome dataset COSMIC Cell Line Gene Mutation Profiles
Set type: cell line
Association: gene-cell line associations by mutation of gene in cell line
Measurement: gene mutation by data aggregation

disease: adenocarcinoma; non-small cell lung cancer (Cell Line Ontology, CLO_0008023)

Genes (719):
PTP4A3, SVOPL, CDCP2, ZNF184, EHBP1, OTOA, PKD1L1, ABCG4, ABCC1, BTF3, CPA1, ZNF385B, CELA3B, CAPN8, RGPD8, USH2A, SERPINE2, PEG3, GRIN2A, IQSEC3, CLSPN, LILRB1, ISM2, PCLO, RBL2,
NRXN1, DLGAP3, HELQ, PDCD1, PTPRZ1, KLHL1, SGCZ, IDH3B, GMEB2, MYO10, POTED, PTPN12, ASTN1, NR4A3, ZNF26, SLC22A8, MLXIPL, PPL, ASAP3, IL16, BTAF1, PCF11, SRGAP1, MSANTD2, KRTAP10-12,
ADGRL2, CACNA1E, SLC22A6, ANK3, GIMAP5, TBX18, TP53, E2F8, TMEM63B, TMPRSS15, PCSK5, NLGN3, PRSS1, GNL3L, SLC18A3, SCN10A, UGP2, PGLYRP4, MCC, SIKE1, XIRP2, IL22RA1, RNF150, SPTB, PCYT2,
GRSF1, DNAJB1, PLCB1, KRIT1, APEX2, TRPC4, STAB1, ZAP70, NSD3, BTBD6, SMOX, FERD3L, OAS1, EIF4G3, OSGIN2, NUP210L, SAMSN1, ANKEF1, CYYR1, MEGF8, XPO7, ULK3, RHO, SSH2, PCDH15,
SEC14L6, FAM53A, KCNC4, CFAP58, DSP, IKBIP, KTI12, CUX1, PTPN1, KNDC1, RAPGEF6, TUBA3E, NPHS2, SETBP1, IMPG2, PELI2, CNGA1, KRTAP10-6, NLRP2, LHFPL4, ACTN2, HERC4, PCDHB8, NEUROD2, FGD5,
PHF3, ADGRE5, AGTPBP1, PIEZO2, PKM, TACR2, NEIL1, CTNNA2, CDC5L, NPR3, SLIT1, ANO5, ABLIM1, COPS5, PADI4, DISP3, USP53, OR10V1, EBF3, NF1, MON1B, UNC13A, AP3B1, CDK5RAP2, FCRL6,
ZNF85, CASP10, RAP1GAP2, DBF4, GBF1, ICOS, PCDH8, IFITM10, TMED8, GATB, MBIP, ZNF236, GALNTL6, RALGAPA1, NFASC, MYH8, TIAM1, ZSCAN5B, SDHC, COG5, CYBRD1, CACNG8, BCAN, TRIM60, PRKAG2,
TUFT1, USHBP1, SELP, POM121, ACOXL, GJC1, GCNT1, ILDR2, CEP295, KRTAP19-6, SLC2A5, ZNF513, TLL1, KRTAP19-5, PPFIBP1, KDM5B, FAM187A, ADAM22, RTN2, UBR5, ST18, SIGLEC7, DLGAP1, PCDHA6, FOXK1,
CENPB, ANKLE2, KANK4, LEO1, PCDHA11, SAGE1, ZNF804B, DYNC1I2, ANKRD17, HOXB8, TENM1, RAG1, UGT3A1, EBF4, SPEF2, FMO3, TTLL12, EGFLAM, SHQ1, ASCL1, LIMK2, MS4A7, ZNF324, NMT2, KRT76,
DISC1, COL4A5, NAV3, SPATA31F1, SAA4, SCGB2A2, ENTPD6, HECTD2, MPEG1, NAV2, LCE1D, ECE1, TET1, CHRM1, NR0B1, PRKD2, MARCHF4, XIRP1, OCA2, RRP9, CAND2, DMRT3, SERPINC1, CLDN12, NINL,
ZNF711, FRG2C, CASQ1, GRK5, ANKRD30B, ASB18, VAV3, HERC1, JARID2, SRCIN1, GP6, ZIM2, NRG3, PYHIN1, FBN1, PNPT1, GRIA4, IMPA1, DCTN1, TENM4, RAI1, MACF1, DENND2A, PPIP5K2, P3H3,
ATAD3C, SDK1, CNTN1, PTGER2, FSIP2, ZNF683, KIRREL3, PARP12, THEMIS, OR7G2, ZNF648, CHRM2, NPC1, CFHR2, GPC4, OR2B6, TAS2R60, IGHV1OR21-1, ZSCAN5DP, SNX7, TRIM9, RANBP17, TBX5, PXDN, SEMA3E,
NUP214, FLG2, SPG7, SLITRK5, MUCL3, AGPAT1, RUMY3, TRPS1, OR2T11, OR4D1, COL11A1, CHD6, GDPD2, TPX2, CFH, SPATA31D4, UNC79, CD93, NALCN, RNF175, AP2B1, COL15A1, ZNF366, OBSL1, HAO1,
SHANK2, BZW2, DDX31, CCDC66, APPBP2, TNS4, FCER1A, MPDZ, MAGEC1, KRTAP1-1, MYOM2, ZNF185, PDCD11, ITIH5, CNOT12, SEPTIN1, SMC1B, FRYL, DTX2, PPARA, HCN3, DMAC2L, EVX2, PTPRN2, GRIN2B,
ANO3, HPSE2, EPHA7, BMPR1A, RGPD6, ITGA8, DST, ASXL3, PIK3C2B, KCTD2, MUC12, APOB, MICU3, POPDC1, SPTA1, CD247, GCOM1, DOCK10, COL16A1, FLG, PTPRT, EDA2R, KHDRBS3, CELSR3, PRMT8,
FYB1, F13A1, PRX, NLRP5, ALG3, OVGP1, SFN, PDZD2, BMAL2, HSF5, SDC3, SSR2, ATP5MC2, RAB33A, GREM1, P4HA1, CDH23, WDFY4, GMPPB, CCDC30, ICE1, CASD1, LRP2, FOLH1B, NRROS,
GABRA2, DVL2, LAT2, ADAM15, COPS3, FARS2, NUTM2F, PGK2, PEX6, ZNRF4, TNS3, PROKR2, ABCG1, CCKBR, ENAM, ZNF729, CPA6, TAS2R16, ZRANB1, TFPI2, PAPPA, RPUSD2, HSD17B3, GLCCI1, MET,
PXDNL, MDN1, NAIP, COL5A2, GRM1, RALYL, NPAS2, SCN8A, ABCB5, DPH7, IQGAP3, MRC1, UBE2E2, DICER1, LYAR, LRIT2, PIM1, CLCA2, DMC1, ABCA9, CCDC144CP, PTPRD, SEC16A, GTF2H1, HSD17B10,
TMEM132D, ZC3H13, ZNF831, SCN4A, SMAD6, KIF1A, ACACB, CDH18, DUSP10, SLITRK2, OR2T10, UPP2, RBMX, CALN1, GSE1, ENO4, LAMA1, ZKSCAN7, ADAMTS5, DNAH8, HOXB4, SUFU, MED12, PALLD, OLFM3,
KMT2D, UGGT1, FYTTD1, IQGAP2, DHX29, HEATR1, NVL, PRSS37, HEPH, PCDHA9, MYO7A, HERC2, SULT4A1, BMP4, UNC13C, FRG1BP, PTCD3, KIF7, SUN5, FLNC, AP5Z1, RPL10L, SRP68, OR52H1, MRC2,
ACAP1, ZNF512B, ITGB1BP2, CASP2, SOX30, TH, CAMK1G, KLHL22, OR3A2, CSMD3, GBP4, TNNI3K, SMTN, CDK12, TOPORS, NOVA1, OR5K3, NELL1, ATP1A4, KIFC2, RBM22, STRBP, EPG5, MCM10, ASGR2,
SNTG1, BRINP2, TTN, CRNKL1, MFSD6L, SPHKAP, OR2T3, ACTR3B, TET3, MGAM, NXF1, PKHD1, HCAR2, DNASE2B, GABRA5, VPS50, KCTD8, BICD1, DYRK2, TMPRSS6, MYH4, AFF3, CHST3, FXYD5, CAPRIN2,
RTL1, FAS, PGAM1, TGFBR1, SLC47A2, ATP8B4, HRH1, STAP1, GPR32, THSD7A, FLII, DROSHA, ARID5A, ATRN, ZNF292, FCRLA, PCNX2, ADGRG4, MYO3B, FAM234A, ATP10A, RYR2, TNFRSF19, IL1RAPL2, CXCR3,
CNDP2, NUP205, PTPRC, CHRND, AMOTL1, ALOX12, CAMK2B, BRCA1, EPB41L1, RAD50, TAS2R40, ARHGAP39, CDH6, DCN, DOCK5, CPS1, NPHP4, UBOX5, EXOC6, MMP24, STYXL2, AWAT2, ASPM, IRX5, STRN,
MYO16, MROH7, SLC27A6, ADGRL3, LRRN1, DNAAF3, TRDN, TMEM198, NAB1, ATR, TRIM74, LRRC8D, P2RY10, POM121L2, KRT2, MATN3, NR4A1, MUC16, SEC23IP, KLHL14, TRIM16, RBM27, WDR43, VIT, PATJ,
CNTN5, ITGBL1, TBC1D2B, FIBIN, PCDH11X, CLU, NFIA, ANKRD30A, ACACA, EOMES, ZNF608, JAKMIP1, NDST4, TRIML2, TACC2, TRIB2, CEPT1, SPATA21, TCERG1L, DCDC2C, ZNF512, CHL1, NOS1, FOXN1, AGMAT,
BEND2, TNNT3, HSD3B2, ZNF521, RTTN, CBLIF, CADM3, SLC6A15, ANO4, PLXNA4, H2AC11, GTF3C4, ACHE, ZNF768, FSCB, TSPYL2, OR4B1, A2M, EIF2AK1, TPO, ZNF879, SPATA31D1, C2CD3, PODXL, TGFBRAP1,
ATP8A2, GLRA3, CDHR1, DOCK11, OR4N4, P2RY1, NIBAN1, ANK1, PKD1, PHF20L1, TRIO, GRIA1, ATM, SLC5A1, SLC39A14, LEPR, NDUFV3, SMC2, HORMAD2, DUOX1, ZC3HAV1, REG1A, AKNAD1, CCDC175, OR2L2,
ADCY2, MTOR, ADAMTS6, ZKSCAN4, LRRC31, CNTRL, ANXA13, MATK, ARHGEF37, MITF, GPR142, CCDC74B, CALCR, FARSB, LRRN2, PKHD1L1, FAM13C, MCM5, PASK
